Organism: Mus musculus
Source: TransmiR v3, ChIP-seq

Level 1: binding at a predicted promoter (4):
mmu-mir-101c, mmu-mir-6236, mmu-mir-6938, mmu-mir-6956

Transcription factor: Nbn (nibrin)
